organonitrogen compound biosynthetic process
Homo sapiens, Harmonizome dataset GO Biological Process Annotations 2023

The chemical reactions and pathways resulting in the formation of organonitrogen compound. (Gene Ontology, GO_1901566)

Link: http://amigo.geneontology.org/amigo/term/GO_1901566
Set type: biological process
Association: gene-biological process associations from curated gene annotations
Measurement: association by literature curation

Genes (124):
- A4GNT (alpha-1,4-N-acetylglucosaminyltransferase)
- ABHD3 (abhydrolase domain containing 3, phospholipase)
- ACER1 (alkaline ceramidase 1)
- ACER2 (alkaline ceramidase 2)
- ACER3 (alkaline ceramidase 3)
- AKR1A1 (aldo-keto reductase family 1 member A1)
- ALAS1 (5'-aminolevulinate synthase 1)
- ALAS2 (5'-aminolevulinate synthase 2)
- ALDH3B1 (aldehyde dehydrogenase 3 family member B1)
- ALDH3B2 (aldehyde dehydrogenase 3 family member B2)
- APOA1 (apolipoprotein A1)
- APOA2 (apolipoprotein A2)
- APOE (apolipoprotein E)
- ASS1 (argininosuccinate synthase 1)
- B3GNT1
- B4GALT5 (beta-1,4-galactosyltransferase 5)
- BCAT1 (branched chain amino acid transaminase 1)
- BCAT2 (branched chain amino acid transaminase 2)
- CDO1 (cysteine dioxygenase type 1)
- CERS2 (ceramide synthase 2)
- CERS3 (ceramide synthase 3)
- CERS4 (ceramide synthase 4)
- CERS5 (ceramide synthase 5)
- CERS6 (ceramide synthase 6)
- CHAT (choline O-acetyltransferase)
- CHKA (choline kinase alpha)
- CHPT1 (choline phosphotransferase 1)
- CPS1 (carbamoyl-phosphate synthase 1)
- CSAD (cysteine sulfinic acid decarboxylase)
- CSNK1G2 (casein kinase 1 gamma 2)
- DEGS1 (delta 4-desaturase, sphingolipid 1)
- DEGS2 (delta 4-desaturase, sphingolipid 2)
- DMD (dystrophin)
- ELOVL1 (ELOVL fatty acid elongase 1)
- ELOVL2 (ELOVL fatty acid elongase 2)
- ELOVL3 (ELOVL fatty acid elongase 3)
- ELOVL4 (ELOVL fatty acid elongase 4)
- ELOVL5 (ELOVL fatty acid elongase 5)
- ELOVL6 (ELOVL fatty acid elongase 6)
- ELOVL7 (ELOVL fatty acid elongase 7)
- FA2H (fatty acid 2-hydroxylase)
- FMO1 (flavin containing dimethylaniline monoxygenase 1)
- FMO3 (flavin containing dimethylaniline monoxygenase 3)
- FURIN (furin, paired basic amino acid cleaving enzyme)
- GAL3ST2 (galactose-3-O-sulfotransferase 2)
- GAL3ST4 (galactose-3-O-sulfotransferase 4)
- GCH1 (GTP cyclohydrolase 1)
- GCNT1 (glucosaminyl (N-acetyl) transferase 1)
- GDF1 (growth differentiation factor 1)
- GOLPH3 (golgi phosphoprotein 3)
- GPAT4 (glycerol-3-phosphate acyltransferase 4)
- GPHN (gephyrin)
- GSTA1 (glutathione S-transferase alpha 1)
- GSTM1 (glutathione S-transferase mu 1)
- GSTP1 (glutathione S-transferase pi 1)
- HACD1 (3-hydroxyacyl-CoA dehydratase 1)
- HACD2 (3-hydroxyacyl-CoA dehydratase 2)
- HACD3 (3-hydroxyacyl-CoA dehydratase 3)
- HACD4 (3-hydroxyacyl-CoA dehydratase 4)
- INHA (inhibin subunit alpha)
- INHBA (inhibin subunit beta A)
- KDSR (3-ketodihydrosphingosine reductase)
- LARGE1 (LARGE xylosyl- and glucuronyltransferase 1)
- LCAT (lecithin-cholesterol acyltransferase)
- LCMT2 (leucine carboxyl methyltransferase 2)
- LPCAT2 (lysophosphatidylcholine acyltransferase 2)
- LPCAT3 (lysophosphatidylcholine acyltransferase 3)
- MFSD2A (MFSD2 lysolipid transporter A, lysophospholipid)
- MOCOS (molybdenum cofactor sulfurase)
- MOCS2 (molybdenum cofactor synthesis 2)
- MUC1 (mucin 1, cell surface associated)
- NAGS (N-acetylglutamate synthase)
- NANP (N-acetylneuraminic acid phosphatase)
- ORMDL1 (ORMDL sphingolipid biosynthesis regulator 1)
- ORMDL2 (ORMDL sphingolipid biosynthesis regulator 2)
- ORMDL3 (ORMDL sphingolipid biosynthesis regulator 3)
- OTC (ornithine transcarbamylase)
- PAH (phenylalanine hydroxylase)
- PAM (peptidylglycine alpha-amidating monooxygenase)
- PCSK1 (proprotein convertase subtilisin/kexin type 1)
- PCSK5 (proprotein convertase subtilisin/kexin type 5)
- PCYT1A (phosphate cytidylyltransferase 1A, choline)
- PCYT1B (phosphate cytidylyltransferase 1B, choline)
- PLA2G4A (phospholipase A2 group IVA)
- PLA2G4C (phospholipase A2 group IVC)
- PLPP1 (phospholipid phosphatase 1)
- PLPP2 (phospholipid phosphatase 2)
- PLPP3 (phospholipid phosphatase 3)
- PPM1L (protein phosphatase, Mg2+/Mn2+ dependent 1L)
- PRKD1 (protein kinase D1)
- PRKD2 (protein kinase D2)
- PRKD3 (protein kinase D3)
- SAMD8 (sterile alpha motif domain containing 8)
- SGMS1 (sphingomyelin synthase 1)
- SGMS2 (sphingomyelin synthase 2)
- SGPL1 (sphingosine-1-phosphate lyase 1)
- SGPP1 (sphingosine-1-phosphate phosphatase 1)
- SGPP2 (sphingosine-1-phosphate phosphatase 2)
- SLC25A15 (solute carrier family 25 member 15)
- SLC25A2 (solute carrier family 25 member 2)
- SLC27A1 (solute carrier family 27 member 1)
- SLC44A1 (solute carrier family 44 member 1)
- SLC44A2 (solute carrier family 44 member 2 (CTL2 blood group))
- SLC44A3 (solute carrier family 44 member 3)
- SLC44A4 (solute carrier family 44 member 4)
- SLC44A5 (solute carrier family 44 member 5)
- SLC5A7 (solute carrier family 5 member 7)
- SPHK1 (sphingosine kinase 1)
- SPHK2 (sphingosine kinase 2)
- SPNS2 (SPNS lysolipid transporter 2, sphingosine-1-phosphate)
- SPTLC1 (serine palmitoyltransferase long chain base subunit 1)
- SPTLC2 (serine palmitoyltransferase long chain base subunit 2)
- SPTLC3 (serine palmitoyltransferase long chain base subunit 3)
- SPTSSA (serine palmitoyltransferase small subunit A)
- SPTSSB (serine palmitoyltransferase small subunit B)
- ST3GAL2 (ST3 beta-galactoside alpha-2,3-sialyltransferase 2)
- ST3GAL4 (ST3 beta-galactoside alpha-2,3-sialyltransferase 4)
- SULT1A2 (sulfotransferase family 1A member 2)
- TNIP1 (TNFAIP3 interacting protein 1)
- TYW1 (tRNA-yW synthesizing protein 1 homolog)
- TYW1B (tRNA-yW synthesizing protein 1 homolog B)
- TYW2 (tRNA wybutosine-synthesizing protein 2)
- TYW3 (tRNA-yW synthesizing protein 3 homolog)
- TYW5 (tRNA-yW synthesizing protein 5)
